Disease: Tn polyagglutination syndrome
Species: Mus musculus
Database: Alliance of Genome Resources disease annotations
Description: A hematopoietic system disease that is characterized by red blood cells that agglutinate upon exposure to almost all human sera, but not to autologous serum or the sera of newborns and has material basis in somatic mutation in the C1GALT1C1 gene on chromosome Xq24.
Identifier: DOID:0080520
Synonyms: Galactosyltransferase Deficiency; POLYAGGLUTINABLE ERYTHROCYTE SYNDROME; TN POLYAGGLUTINATION SYNDROME, SOMATIC; TNPS; Tn Syndrome
Parent terms: is a syndrome; is a polyagglutination
Evidence codes: IEA electronic annotation

Associated genes (1):
- C1galt1c1 (C1GALT1-specific chaperone 1): implicated via orthology, IEA based on C1GALT1C1 (Hsa)
